Hyperacusis
Homo sapiens, DisGeNET, all sources

UMLS: C0034880
Class: Sign or Symptom

Score 0.1 to 0.3 (16):
ELN, FLII, GM2A, GTF2I, HEXA, LIMK1, RFC2, CLIP2, BAZ1B, GTF2IRD1, DEAF1, RAI1, MORC2, IQSEC2, TBL2, MLXIPL

Score below 0.1, mostly text-mined (4):
GLB1, SGPL1, CNTN6, CNTN5
